Organism: Homo sapiens
Source: Enrichr library DisGeNET
Set type: genes associated with a disease
Resource: https://www.disgenet.org

Genes (77):
- BNC2 (basonuclin zinc finger protein 2)
- GART (phosphoribosylglycinamide formyltransferase, phosphoribosylglycinamide synthetase, phosphoribosylaminoimidazole synthetase)
- HSD17B7 (hydroxysteroid 17-beta dehydrogenase 7)
- CREBBP (CREB binding lysine acetyltransferase)
- FBN2 (fibrillin 2)
- PDXP (pyridoxal phosphatase)
- MATN1 (matrilin 1)
- DLST (dihydrolipoamide S-succinyltransferase)
- GPX3 (glutathione peroxidase 3)
- AKR1C3 (aldo-keto reductase family 1 member C3)
- MTPAP (mitochondrial poly(A) polymerase)
- MT1IP (metallothionein 1I, pseudogene)
- MTNR1A (melatonin receptor 1A)
- F5 (coagulation factor V)
- LBX1 (ladybird homeobox 1)
- ADGRG6 (adhesion G protein-coupled receptor G6)
- PYCARD (PYD and CARD domain containing)
- MYBBP1A (MYB binding protein 1a)
- MT1A (metallothionein 1A)
- MIB1 (MIB E3 ubiquitin protein ligase 1)
- AR (androgen receptor)
- PAICS (phosphoribosylaminoimidazole carboxylase and phosphoribosylaminoimidazolesuccinocarboxamide synthase)
- UXT (ubiquitously expressed prefoldin like chaperone)
- VANGL1 (VANGL planar cell polarity protein 1)
- PELP1 (proline, glutamate and leucine rich protein 1)
- CNTNAP2 (contactin associated protein 2)
- MTNR1B (melatonin receptor 1B)
- SERPINE1 (serpin family E member 1)
- SRY (sex determining region Y)
- RARB (retinoic acid receptor beta)
- MTHFR (methylenetetrahydrofolate reductase)
- NLRP3 (NLR family pyrin domain containing 3)
- MT2A (metallothionein 2A)
- MT1X (metallothionein 1X)
- HOXA10 (homeobox A10)
- MT1H (metallothionein 1H)
- TUSC2 (tumor suppressor 2, mitochondrial calcium regulator)
- NR5A1 (nuclear receptor subfamily 5 group A member 1)
- ESR2 (estrogen receptor 2)
- PAPOLA (poly(A) polymerase alpha)
- MT1B (metallothionein 1B)
- TMEFF2 (transmembrane protein with EGF like and two follistatin like domains 2)
- ASAP1 (ArfGAP with SH3 domain, ankyrin repeat and PH domain 1)
- MT1M (metallothionein 1M)
- STS (steroid sulfatase)
- MT1L (metallothionein 1L (pseudogene))
- SHBG (sex hormone binding globulin)
- ACP3 (acid phosphatase 3)
- EGFR (epidermal growth factor receptor)
- AGT (angiotensinogen)
- PDAP1 (PDGFA associated protein 1)
- CASP3 (caspase 3)
- TPH1 (tryptophan hydroxylase 1)
- MT1G (metallothionein 1G)
- PBX1 (PBX homeobox 1)
- PON1 (paraoxonase 1)
- BRD2 (bromodomain containing 2)
- ATP2B4 (ATPase plasma membrane Ca2+ transporting 4)
- ASAP2 (ArfGAP with SH3 domain, ankyrin repeat and PH domain 2)
- NCOA2 (nuclear receptor coactivator 2)
- FGR (FGR proto-oncogene, Src family tyrosine kinase)
- MT1JP (metallothionein 1J, pseudogene)
- REG3A (regenerating family member 3 alpha)
- COL11A2 (collagen type XI alpha 2 chain)
- KAT7 (lysine acetyltransferase 7)
- ADAMTS13 (ADAM metallopeptidase with thrombospondin type 1 motif 13)
- AMH (anti-Mullerian hormone)
- MKI67 (marker of proliferation Ki-67)
- FBN1 (fibrillin 1)
- MT1F (metallothionein 1F)
- MT1E (metallothionein 1E)
- MSH6 (mutS homolog 6)
- APOD (apolipoprotein D)
- MRPS30 (mitochondrial ribosomal protein S30)
- ESR1 (estrogen receptor 1)
- FKBP4 (FKBP prolyl isomerase 4)
- IGF1 (insulin like growth factor 1)

Set: Androgen-Insensitivity Syndrome
